Organism: Homo sapiens
Source: Harmonizome dataset GO Cellular Component Annotations 2015
Set type: cellular component

Genes (69):
- FOXA1 (forkhead box A1)
- TGFB1 (transforming growth factor beta 1)
- MYO1C (myosin IC)
- HYAL2 (hyaluronidase 2)
- CD302 (CD302 molecule)
- PROM1 (prominin 1)
- CRB1 (crumbs cell polarity complex component 1)
- CA2 (carbonic anhydrase 2)
- ANGPT1 (angiopoietin 1)
- CLIC4 (CLIC family member 4)
- PDGFRA (platelet derived growth factor receptor alpha)
- PDGFA (platelet derived growth factor subunit A)
- FMN2 (formin 2)
- ATP6V1A (ATPase H+ transporting V1 subunit A)
- MYO1A (myosin IA)
- AQP5 (aquaporin 5)
- OXTR (oxytocin receptor)
- MYO1G (myosin IG)
- TEK (TEK receptor tyrosine kinase)
- AOC3 (amine oxidase copper containing 3)
- ATP8B1 (ATPase phospholipid transporting 8B1)
- FSCN2 (fascin actin-bundling protein 2, retinal)
- DCXR (dicarbonyl and L-xylulose reductase)
- ATP6V1E1 (ATPase H+ transporting V1 subunit E1)
- IQGAP2 (IQ motif containing GTPase activating protein 2)
- DOCK4 (dedicator of cytokinesis 4)
- EZR (ezrin)
- CLCA1 (chloride channel accessory 1)
- STARD10 (StAR related lipid transfer domain containing 10)
- ATP6V1B2 (ATPase H+ transporting V1 subunit B2)
- EPS8 (EGFR pathway substrate 8, signaling adaptor)
- KPTN (kaptin, actin binding protein)
- TSPEAR (thrombospondin type laminin G domain and EAR repeats)
- GRXCR2 (glutaredoxin and cysteine rich domain containing 2)
- CLRN1 (clarin 1)
- LOXHD1 (lipoxygenase homology PLAT domains 1)
- ELMOD3 (ELMO domain containing 3)
- CDH23 (cadherin related 23)
- PCDH15 (protocadherin related 15)
- VCAM1 (vascular cell adhesion molecule 1)
- GRXCR1 (glutaredoxin and cysteine rich domain containing 1)
- SLC10A2 (solute carrier family 10 member 2)
- ATP6V1B1 (ATPase H+ transporting V1 subunit B1)
- CFTR (CF transmembrane conductance regulator)
- PROM2 (prominin 2)
- SLC4A7 (solute carrier family 4 member 7)
- MYO7A (myosin VIIA)
- CTSV (cathepsin V)
- RDX (radixin)
- VIL1 (villin 1)
- TWF2 (twinfilin actin binding protein 2)
- MPP1 (MAGUK p55 scaffold protein 1)
- KCNJ10 (potassium inwardly rectifying channel subfamily J member 10)
- TPRN (taperin)
- CNP (2',3'-cyclic nucleotide 3' phosphodiesterase)
- ENPP7 (ectonucleotide pyrophosphatase/phosphodiesterase 7)
- SLC27A4 (solute carrier family 27 member 4)
- TBC1D10A (TBC1 domain family member 10A)
- MSN (moesin)
- ESPN (espin)
- CLIC5 (CLIC family member 5)
- WHRN (whirlin)
- USH1C (USH1 protein network component harmonin)
- WWOX (WW domain containing oxidoreductase)
- STRC (stereocilin)
- MYO6 (myosin VI)
- MYO15A (myosin XVA)
- CBLIF (cobalamin binding intrinsic factor)
- NHERF1 (NHERF family PDZ scaffold protein 1)

Gene list: microvillus
Thin cylindrical membrane-covered projections on the surface of an animal cell containing a core bundle of actin filaments. Present in especially large numbers on the absorptive surface of intestinal cells. (Gene Ontology, GO_0005902)
Link: http://amigo.geneontology.org/amigo/term/GO:0005902
